Gene set: Ganglioside GM2 (d18:1/12:0)
Organism: Homo sapiens
Source: Harmonizome dataset HMDB Metabolites of Enzymes
Set type: metabolite
Association: protein-metabolite associations by manual literature curation
Measurement: association by literature curation
Link: http://www.hmdb.ca/metabolites/HMDB04936

Genes (51):
- B3GALT4 (beta-1,3-galactosyltransferase 4)
- B3GALT5 (beta-1,3-galactosyltransferase 5)
- B3GNT5 (UDP-GlcNAc:betaGal beta-1,3-N-acetylglucosaminyltransferase 5)
- B4GALNT1 (beta-1,4-N-acetyl-galactosaminyltransferase 1)
- CD1A (CD1a molecule)
- CD1B (CD1b molecule)
- CD1C (CD1c molecule)
- CD1D (CD1d molecule)
- CD1E (CD1e molecule)
- CPTP (ceramide-1-phosphate transfer protein)
- GBA2 (glucosylceramidase beta 2)
- GBGT1 (globoside alpha-1,3-N-acetylgalactosaminyltransferase 1 (FORS blood group))
- GLB1 (galactosidase beta 1)
- GLTP (glycolipid transfer protein)
- GLTPD2 (glycolipid transfer protein domain containing 2)
- GM2A (ganglioside GM2 activator)
- GPAA1 (glycosylphosphatidylinositol anchor attachment 1)
- HEXA (hexosaminidase subunit alpha)
- HEXB (hexosaminidase subunit beta)
- LBP (lipopolysaccharide binding protein)
- LCT (lactase)
- NEU1 (neuraminidase 1)
- NEU2 (neuraminidase 2)
- NEU3 (neuraminidase 3)
- NEU4 (neuraminidase 4)
- NPC2 (NPC intracellular cholesterol transporter 2)
- PIGA (phosphatidylinositol glycan anchor biosynthesis class A)
- PIGB (phosphatidylinositol glycan anchor biosynthesis class B)
- PIGC (phosphatidylinositol glycan anchor biosynthesis class C)
- PIGF (phosphatidylinositol glycan anchor biosynthesis class F)
- PIGG (phosphatidylinositol glycan anchor biosynthesis class G (EMM blood group))
- PIGH (phosphatidylinositol glycan anchor biosynthesis class H)
- PIGK (phosphatidylinositol glycan anchor biosynthesis class K)
- PIGL (phosphatidylinositol glycan anchor biosynthesis class L)
- PIGM (phosphatidylinositol glycan anchor biosynthesis class M)
- PIGN (phosphatidylinositol glycan anchor biosynthesis class N)
- PIGO (phosphatidylinositol glycan anchor biosynthesis class O)
- PIGP (phosphatidylinositol glycan anchor biosynthesis class P)
- PIGQ (phosphatidylinositol glycan anchor biosynthesis class Q)
- PIGS (phosphatidylinositol glycan anchor biosynthesis class S)
- PIGT (phosphatidylinositol glycan anchor biosynthesis class T)
- PIGU (phosphatidylinositol glycan anchor biosynthesis class U)
- PIGV (phosphatidylinositol glycan anchor biosynthesis class V)
- PIGW (phosphatidylinositol glycan anchor biosynthesis class W)
- PIGX (phosphatidylinositol glycan anchor biosynthesis class X)
- PIGY (phosphatidylinositol glycan anchor biosynthesis class Y)
- PIGZ (phosphatidylinositol glycan anchor biosynthesis class Z (Gwada blood group))
- PLEKHA8 (pleckstrin homology domain containing A8)
- PLEKHA8P1 (pleckstrin homology domain containing A8 pseudogene 1)
- ST3GAL5 (ST3 beta-galactoside alpha-2,3-sialyltransferase 5)
- ST8SIA1 (ST8 alpha-N-acetyl-neuraminide alpha-2,8-sialyltransferase 1)
